Disease: Episodic abdominal pain
Species: Homo sapiens
Database: DisGeNET, all sources
UMLS: C3808022
Class: Finding

Score 0.1 to 0.3 (39):
FAS ATRX CDKN1A CDKN1B CDKN2B CDKN2C CFTR DAXX DLST ESR1 F12 FH FLI1 HEXB INHBA LPL MAX MC2R MDH2 MEN1 PRSS1 RET SDHA SDHB SDHC
SDHD SPINK1 STAR VHL SLC25A11 GNE TXNRD2 CTRC KIF1B NNT SDHAF2 TMEM127 MRAP CDC73
